Co-transcriptional mRNA 3'-End Processing, Cleavage and Polyadenylation Pathway (GO:0180010)
Homo sapiens, Enrichr library GO Biological Process 2026

Set type: genes annotated to a Gene Ontology biological process
Resource: http://www.geneontology.org/

Genes (12):
PAPOLA, TUT1, SSU72, RBBP6, CSTF3, PCF11, CPSF3, PAPOLG, NUDT21, XRN2, CPSF7, CPSF6
